Pathway: Forasartan Action Pathway
Species: Homo sapiens
Database: PathWhiz, Enrichment Map gene sets
Identifier: PW000280

Genes (4):
REN, AGTR1, ACE, AGT
